Organism: Mus musculus
Source: MSigDB 2026.2.Mm, Mammalian Phenotype Ontology

Members (160):
B9d2, Vps4a, Clec16a, Efemp1, Podxl, Specc1l, Arl15, Amt, Rpl38, Ccp110, Scrib, Lmod1, Ift122, Morc2a, Pitx2, Vangl2, Strada, Smad5, Zfp628, Tnrc18, Tbc1d32, Pdgfra, Acat2, Hoxb2, Nbea,
Atxn1l, Brd2, Psph, Cald1, Slc32a1, Sec24b, Ubap2l, Adamts1, Rock1, Calu, Dnaaf3, Pls3, H13, Tmem216, Ccdc32, Arhgap35, Ndst1, Gpc3, Foxc1, Flna, Bmp4, Syt1, Tctn3, Ifng, Aebp1,
Megf8, Runx1t1, Arhgap21, Ift25, Nr6a1, Marcks, Irx1, Sox11, Fgf9, Pcsk5, Bmp2, Ascc1, Ncoa2, Trappc9, Bicra, Ift140, Rexo1, Scnn1a, Igf2, Efnb1, Psen1, Sppl3, Mks1, Slc35d1, Atg16l1,
Kdf1, Gli3, Col2a1, Txndc15, Ptk7, Yap1, Tmem147, Trip11, Slc39a9, Il6st, Axin2, Npat, Map3k4, Bmp1, Adamts3, Fendrr, Slc27a4, Flrt3, Cdkn1c, Nat8f5, Ahdc1, Fkbp4, Slc12a5, Hoxb4, Cyp26a1,
Calr, Trp63, Ift56, Tcf15, Rbm45, Grhl2, Ptch1, Pkd1, Shroom3, Rab34, Nuak1, Aip, Gldc, Lrp2, Hic1, Col4a2, Vps37d, Porcn, Dhx35, Prmt7, Msh5, Sh3pxd2a, Tbx20, Tfap2a, Mbd4,
Cfap53, Gdf11, Ccn3, Slc35a3, Rpgrip1l, Lrp1, Tusc3, Luzp1, Myh10, Cdk20, Ift27, Hoxa10, Furin, Vars2, Aldh1a2, Ryr1, Slit3, Carm1, Smg9, Lncpint, Alx4, Arfgef2, Lpar4, Ptov1, Smad1,
Kdelr2, Msx1, Nprl3, Nsun2, Mab21l2, Rai14, Tspyl1, Srd5a3, Dnajb14, Chuk

Gene set: MP_ABNORMAL_BODY_WALL_MORPHOLOGY
any structural anomaly of the external portion of an animal body comprised of ectoderm and mesoderm layers that encloses the body cavity
Exact source: MP:0003385
